Organism: Saccharomyces cerevisiae S288C
Source: Gene Ontology annotations
Aspect: biological process
Evidence codes: IMP mutant phenotype

Genes annotated directly (1):
- CHA4 (Cha4p): involved in, IMP PMID:8889513

Further genes annotated to more specific terms (61):
AAT1 AAT2 ADH1 ADH2 ADH3 ADH4 ADH5 ALT1 ARO10 ARO8 ARO9 ASP1 ASP3-1 ASP3-2 ASP3-3 ASP3-4 BAT1 BAT2 BNA1 BNA2 BNA3 BNA4 BNA5 BNA6 BNA7
CAR1 CAR2 CHA1 CYS3 DSD1 EHD3 GAD1 GCV1 GCV2 GCV3 GDH2 GLY1 HIS5 HPA3 ILV1 IRC7 LAP3 LPD1 LYS1 NMA1 NMA2 PDC1 PDC5 PDC6 PRO3
PUT1 PUT2 QNS1 RPN11 SAM2 SFA1 SNO1 SNZ1 THI3 UGA1 UGA2

GO term: amino acid catabolic process
The chemical reactions and pathways resulting in the breakdown of amino acids, organic acids containing one or more amino substituents.
Identifier: GO:0009063
Synonyms: amino acid breakdown; amino acid catabolism; amino acid degradation; cellular amino acid catabolic process
Parent terms: is a amino acid metabolic process; is a catabolic process
Child terms with annotated genes: L-arginine catabolic process (5); L-asparagine catabolic process (7); L-aspartate catabolic process (1); L-glutamate catabolic process (2); L-glutamine catabolic process (2); glycine catabolic process (4); L-phenylalanine catabolic process (13); L-proline catabolic process (3); L-serine catabolic process (1); L-threonine catabolic process (4); L-tryptophan catabolic process (22); L-tyrosine catabolic process (10); branched-chain amino acid catabolic process (15); L-methionine catabolic process (2); GABA catabolic process (2); L-cysteine catabolic process (1); L-lysine catabolic process (1); D-amino acid catabolic process (2); L-alanine catabolic process (1); L-homocysteine catabolic process (1)
